# fatty acid alpha-oxidation

Organism: Bos taurus
Source: Gene Ontology annotations
Aspect: biological process
Evidence codes: IBA biological aspect of ancestor; IEA electronic annotation; ISS sequence or structural similarity

A metabolic pathway by which 3-methyl branched fatty acids are degraded. These compounds are not degraded by the normal peroxisomal beta-oxidation pathway, because the 3-methyl blocks the dehydrogenation of the hydroxyl group by hydroxyacyl-CoA dehydrogenase. The 3-methyl branched fatty acid is converted in several steps to pristenic acid, which can then feed into the beta-oxidative pathway.

Genes annotated directly (5):
- HACL1 (2-hydroxyacyl-CoA lyase 1): involved in, IBA; IEA
- PHYH (phytanoyl-CoA 2-hydroxylase): involved in, IEA; IBA
- A0ABI0NQ98: involved in, IEA
- HACL2 (2-hydroxyacyl-CoA lyase 2): involved in, ISS
- SLC27A2 (solute carrier family 27 member 2): involved in, IEA

Identifier: GO:0001561
Parent terms: is a fatty acid catabolic process; is a fatty acid oxidation
